# GO0015986 atp synthesis coupled proton transport

Organism: Mus musculus
Source: miEAA, miRWalk GO mature

microRNAs (2):
- mmu-miR-181b-5p
- mmu-miR-425-5p
